# geranylgeranyl diphosphate synthase activity

Organism: Bos taurus
Source: Gene Ontology annotations
Aspect: molecular function
Evidence codes: IBA biological aspect of ancestor; IDA direct assay; IEA electronic annotation

Catalysis of the reaction: (2E,6E)-farnesyl diphosphate + isopentenyl diphosphate = (2E,6E,10E)-geranylgeranyl diphosphate + diphosphate.

Genes annotated directly (2):
- COX10 (cytochrome c oxidase assembly factor heme A:farnesyltransferase COX10): enables, IEA
- GGPS1 (geranylgeranyl diphosphate synthase 1): enables, IDA PMID:8051156; IDA PMID:8407863; IEA; IBA

Identifier: GO:0004311
Synonyms: farnesyltranstransferase activity; geranylgeranyl pyrophosphate synthase activity; geranylgeranyl pyrophosphate synthetase activity; geranylgeranyl-diphosphate synthase activity; geranylgeranyl-PP synthetase activity
Parent terms: is a prenyl diphosphate synthase activity
